Organism: Homo sapiens
Source: miEAA, GO Annotations indirect mature

microRNAs (248):
hsa-let-7a-5p, hsa-let-7b-5p, hsa-let-7c-5p, hsa-let-7d-5p, hsa-let-7e-5p, hsa-let-7f-5p, hsa-let-7g-5p, hsa-let-7i-5p, hsa-miR-1-3p, hsa-miR-10a-5p, hsa-miR-1184, hsa-miR-1207-5p, hsa-miR-1224-3p, hsa-miR-1233-3p, hsa-miR-1236-3p, hsa-miR-124-3p, hsa-miR-125a-3p, hsa-miR-125b-5p, hsa-miR-1273h-5p, hsa-miR-128-3p, hsa-miR-1297, hsa-miR-1301-3p, hsa-miR-1305, hsa-miR-1321, hsa-miR-1343-5p,
hsa-miR-137-3p, hsa-miR-138-5p, hsa-miR-142-3p, hsa-miR-148b-3p, hsa-miR-149-3p, hsa-miR-152-5p, hsa-miR-15a-5p, hsa-miR-15b-5p, hsa-miR-16-5p, hsa-miR-17-3p, hsa-miR-182-3p, hsa-miR-185-3p, hsa-miR-185-5p, hsa-miR-18a-3p, hsa-miR-1909-3p, hsa-miR-193b-3p, hsa-miR-195-5p, hsa-miR-196a-5p, hsa-miR-196b-5p, hsa-miR-1976, hsa-miR-205-5p, hsa-miR-20a-3p, hsa-miR-216a-3p, hsa-miR-218-5p, hsa-miR-22-3p,
hsa-miR-221-3p, hsa-miR-222-3p, hsa-miR-2355-5p, hsa-miR-26a-5p, hsa-miR-26b-3p, hsa-miR-26b-5p, hsa-miR-296-3p, hsa-miR-296-5p, hsa-miR-29a-3p, hsa-miR-29b-3p, hsa-miR-29c-3p, hsa-miR-30b-3p, hsa-miR-30c-1-3p, hsa-miR-30c-2-3p, hsa-miR-30c-5p, hsa-miR-3120-3p, hsa-miR-3122, hsa-miR-3125, hsa-miR-3148, hsa-miR-3173-3p, hsa-miR-3173-5p, hsa-miR-3189-5p, hsa-miR-3190-3p, hsa-miR-32-5p, hsa-miR-324-3p,
hsa-miR-326, hsa-miR-331-3p, hsa-miR-335-5p, hsa-miR-342-3p, hsa-miR-3611, hsa-miR-3650, hsa-miR-3663-3p, hsa-miR-3667-3p, hsa-miR-3681-3p, hsa-miR-3681-5p, hsa-miR-3689a-3p, hsa-miR-3689b-3p, hsa-miR-3689c, hsa-miR-369-3p, hsa-miR-374a-5p, hsa-miR-374b-5p, hsa-miR-378a-5p, hsa-miR-3913-5p, hsa-miR-3916, hsa-miR-3934-5p, hsa-miR-4257, hsa-miR-4270, hsa-miR-4271, hsa-miR-4278, hsa-miR-4286,
hsa-miR-4297, hsa-miR-4300, hsa-miR-4323, hsa-miR-4425, hsa-miR-4441, hsa-miR-4458, hsa-miR-4463, hsa-miR-4465, hsa-miR-4495, hsa-miR-4500, hsa-miR-450a-1-3p, hsa-miR-4510, hsa-miR-4528, hsa-miR-4533, hsa-miR-4641, hsa-miR-4652-3p, hsa-miR-4659a-3p, hsa-miR-4659a-5p, hsa-miR-4659b-3p, hsa-miR-4659b-5p, hsa-miR-4667-3p, hsa-miR-4668-3p, hsa-miR-4675, hsa-miR-4690-3p, hsa-miR-4694-3p,
hsa-miR-4701-5p, hsa-miR-4709-3p, hsa-miR-4722-3p, hsa-miR-4722-5p, hsa-miR-4725-3p, hsa-miR-4728-5p, hsa-miR-4736, hsa-miR-4739, hsa-miR-4741, hsa-miR-4743-3p, hsa-miR-4747-5p, hsa-miR-4749-3p, hsa-miR-4756-5p, hsa-miR-4758-3p, hsa-miR-4763-3p, hsa-miR-4779, hsa-miR-484, hsa-miR-486-3p, hsa-miR-486-5p, hsa-miR-496, hsa-miR-498-5p, hsa-miR-5002-5p, hsa-miR-500a-5p, hsa-miR-501-5p, hsa-miR-502-3p,
hsa-miR-511-5p, hsa-miR-5196-5p, hsa-miR-520a-5p, hsa-miR-525-5p, hsa-miR-544a, hsa-miR-548av-3p, hsa-miR-548g-3p, hsa-miR-5581-5p, hsa-miR-5591-5p, hsa-miR-5685, hsa-miR-5692b, hsa-miR-5692c, hsa-miR-5699-5p, hsa-miR-588, hsa-miR-597-3p, hsa-miR-6077, hsa-miR-6081, hsa-miR-6090, hsa-miR-6127, hsa-miR-6129, hsa-miR-6130, hsa-miR-6133, hsa-miR-6165, hsa-miR-625-5p, hsa-miR-6510-5p,
hsa-miR-6512-5p, hsa-miR-6513-5p, hsa-miR-660-3p, hsa-miR-663b, hsa-miR-671-5p, hsa-miR-6715b-3p, hsa-miR-6721-5p, hsa-miR-6722-3p, hsa-miR-6726-5p, hsa-miR-6727-3p, hsa-miR-6732-5p, hsa-miR-6747-3p, hsa-miR-6754-5p, hsa-miR-676-5p, hsa-miR-6769a-3p, hsa-miR-6779-3p, hsa-miR-6779-5p, hsa-miR-6780a-5p, hsa-miR-6780b-5p, hsa-miR-6783-5p, hsa-miR-6784-3p, hsa-miR-6785-5p, hsa-miR-6788-5p, hsa-miR-6789-5p, hsa-miR-6799-3p,
hsa-miR-6802-3p, hsa-miR-6805-5p, hsa-miR-6809-5p, hsa-miR-6815-5p, hsa-miR-6824-5p, hsa-miR-6827-5p, hsa-miR-6830-3p, hsa-miR-6835-5p, hsa-miR-6846-5p, hsa-miR-6847-5p, hsa-miR-6848-5p, hsa-miR-6849-5p, hsa-miR-6859-5p, hsa-miR-6862-3p, hsa-miR-6865-5p, hsa-miR-6871-5p, hsa-miR-6872-3p, hsa-miR-6873-5p, hsa-miR-6875-3p, hsa-miR-6883-5p, hsa-miR-6887-3p, hsa-miR-6891-5p, hsa-miR-7-5p, hsa-miR-708-3p, hsa-miR-7106-5p,
hsa-miR-7108-5p, hsa-miR-7112-5p, hsa-miR-7150, hsa-miR-7152-5p, hsa-miR-744-5p, hsa-miR-758-3p, hsa-miR-764, hsa-miR-765, hsa-miR-767-5p, hsa-miR-7844-5p, hsa-miR-7974, hsa-miR-7978, hsa-miR-8063, hsa-miR-877-3p, hsa-miR-877-5p, hsa-miR-887-5p, hsa-miR-920, hsa-miR-92a-1-5p, hsa-miR-92a-3p, hsa-miR-92b-3p, hsa-miR-939-5p, hsa-miR-96-5p, hsa-miR-98-5p

microRNA set: peroxisome proliferator activated receptor binding (GO:0042975)
